Phenotype: abnormal sympathetic postganglionic fiber morphology
Species: Mus musculus
Database: Mouse Genome Informatics, Mammalian Phenotype annotations of single-gene genotypes
Description: any structural anomaly of any or all of the noradrenergic and some adrenergic axonal fibers projecting from a sympathetic ganglion to an effector organ
Identifier: MP:0008312
Synonyms: abnormal sympathetic postganglionic fibre morphology
Parent terms: is a abnormal sympathetic system morphology

Genes whose perturbation gives this phenotype (3):
- Plxna4 (plexin A4): Plxna4<tm1Hfu>/Plxna4<tm1Hfu> PMID:15814794
- Pds5b (PDS5 cohesin associated factor B): Pds5b<tm1Jmi>/Pds5b<tm1Jmi> PMID:17652350
- Ret (ret proto-oncogene): Ret<tm1Jmi>/Ret<tm1Jmi> PMID:11641220
